# GTPBP3-MTO1 complex

Organism: Xenopus tropicalis
Source: Gene Ontology annotations
Aspect: cellular component
Evidence codes: IBA biological aspect of ancestor

A protein complex consisting of GTP binding protein 3 (GTPBP3) and mitochondrial tRNA translation optimization 1 (MTO1). The complex catalyzes the formation of 5-taurinomethyluridine at wobble position U34 of mitochondrial tRNAs.

Genes annotated directly (1):
- mto1 (mitochondrial tRNA translation optimization 1): part of, IBA

Identifier: GO:7770010
Synonyms: 5-taurinomethyluridine-tRNA synthase
Parent terms: is a transferase complex
